bladder
Mus musculus, Enrichr library Mouse Gene Atlas

Set type: genes expressed above or below average in a tissue or tissue sample
Resource: http://biogps.org/downloads/

Genes (195):
1200016E24RIK, 2610027K06Rik, 5430404G13Rik, 5730409N24Rik, 6230424C14Rik, 9130009M17Rik, 9430040K09Rik, 9530006C21Rik, 9530018H14Rik, 9530036M11Rik, 9530036O11Rik, A330033J07Rik, Acer2, Acta2, Actg2, Actn1, Adam33, Adamtsl1, Adgrd1, Akr1b1, Aldh3b2, Alkbh3, Ank1, Aqp3, Art3,
Atrn, BC051019, Bdh1, Bmp5, Braf, Cald1, Capn5, Cast, Ccdc3, Cdc42ep3, Cers3, Clec3b, Cnn1, Col14a1, Crispld2, Csrp1, Cxcl14, Cygb, Cyp4f15, D630036G22Rik, Depp1, Des, Dmd, Dmpk, Dnai1,
Duoxa1, Enah, Enho, Entpd1, Entpd2, Ermp1, Fbln1, Fbxo30, Fer1l4, Fhl1, Flna, Fmo5, Foxq1, Gm11627, Gpaa1, Grhl3, Gsdmc2, Gsta4, Gstm1, Gstm4, Hcrtr1, Hhip, Hoxa10, Hspa1b, Htr4,
Id4, Igfbp2, Il13ra2, Irag1, Itga1, Itga9, Itih5, Ivl, Kank1, Kank2, Kcnmb1, Kdm1b, Klhl23, Krt7, Lancl3, Ldaf1, Lims2, Lmcd1, Lmod1, LOC100504698, Lpp, Lrrc8e, Ly6d, Marveld1, Mast4,
Mettl27, Mipol1, Mpzl2, Mustn1, Mycl, Myh11, Myl9, Mylk, Myocd, Nbeal1, Nfe2l3, Niban1, Nipal4, Nkd1, Nkd2, Npy4r, Npy6r, Nrarp, Ntf3, Optc, P2rx1, Palld, Paqr5, Pard3b, Pawr,
Pdcl3, Pde5a, Pdlim3, Pdlim7, Pgm5, Pi16, Pla2r1, Plcb4, Plcd1, Ppfibp2, Ppp1r12a, Ppp1r12b, Ppp1r12c, Ppp1r14a, Prdm6, Ptgis, Pthlh, Pttg1ip, Tns1, Rbpms, Rims1, Ripk4, Rnf144b, Samd4, Scube2,
Sele, Sema3a, Sh3d19, Shh, Shisal1, Six5, Slc14a1, Slmap, Smpd2, Smtn, Sntg2, Snx31, Sorbs1, Sox15, Spon2, Sprr1a, Sptlc3, Sptssb, Srd5a1, St8sia6, Svil, Synm, Synpo2, Syt8, Tagln,
Tc2n, Tcf21, Tgfb1i1, Thsd4, Tmem64, Tmprss2, Tnfrsf19, Tnxb, Tpm1, Tpm2, Trp63, Upk1a, Upk1b, Upk2, Upk3a, Upk3b, Wfdc1, Wipf2, Wnt2, Wnt5a
